ATP1B3 (Homo sapiens): relations recorded in MSigDB transcription factor motif sets

ATP1B3 has its expression controlled by CRX; HIF1A; HMGA1; HSF1; LEF1; MYC; PTF1A; SPI1.